Organism: Homo sapiens
Source: Harmonizome
Gene-disease associations curated from genetic association studies

## brain ischemia; dementia; myocardial infarction
disease cluster belonging to disease group cardiovascular (Genetic Association Database)
Genes: CETP, CXCL8, PPARA, TLR4

## graves disease; graves' disease; recurrence
disease cluster belonging to disease group immune (Genetic Association Database)
Genes: CD40, CTLA4

## birth weight; diabetes mellitus, type 2; insulin resistance
disease cluster belonging to disease group metabolic (Genetic Association Database)
Genes: IRS1

## amyloidosis; atherosclerosis; familial mediterranean fever;
disease cluster belonging to disease group metabolic (Genetic Association Database)
Genes: MEFV, SERPINE1

## transplant associated vasculopathy after cardiac transplantation
disease cluster belonging to disease group cardiovascular (Genetic Association Database)
Genes: ICAM1

## asthma; hypersensitivity; rhinitis
disease cluster belonging to disease group immune (Genetic Association Database)
Genes: HDC

## cardiovascular diseases; infant, premature, diseases; respiratory tract diseases
disease cluster belonging to disease group cardiovascular (Genetic Association Database)
Genes: ACE

## hmg-coa reductase inhibitors
disease cluster belonging to disease group pharmacogenomic (Genetic Association Database)
Genes: TNF

## atrophy; brain diseases
disease cluster belonging to disease group unknown (Genetic Association Database)
Genes: APOE

## cardiomyopathy, dilated; cardiomyopathy, hypertrophic;
disease cluster belonging to disease group cardiovascular (Genetic Association Database)
Genes: MYH7

## alzheimer's disease and vascular dementia
disease cluster belonging to disease group aging (Genetic Association Database)
Genes: IL1B

## cardiomyopathy, dilated; dcm - dilated cardiomyopathy; hemochromatosis
disease cluster belonging to disease group cardiovascular (Genetic Association Database)
Genes: HFE, XK

## breast cancer development
disease cluster belonging to disease group cancer (Genetic Association Database)
Genes: VDR

## mitral valve prolapse.
A mitral valve disease where one or both of the cusps of the mitral valve bulge or collapse backward in the left atrium during systole. (Human Disease Ontology, DOID_988)
Genes: FBN1

## gastrointestinal neoplasms; hht - hereditary hemorrhagic telangiectasia; intestinal polyposis; neoplastic syndromes, hereditary; telangiectasia, hereditary hemorrhagic
disease cluster belonging to disease group cancer (Genetic Association Database)
Genes: BMPR1A, SMAD4

## coronary artery reactivity; lipoprotein oxidation
disease cluster belonging to disease group cardiovascular (Genetic Association Database)
Genes: PON1

## carcinoma; duodenal ulcer; stomach neoplasms
disease cluster belonging to disease group cancer (Genetic Association Database)
Genes: IL1B, IL1RN

## increased perinatal immunodeficiency virus type 1 transmission
disease cluster belonging to disease group other (Genetic Association Database)
Genes: CXCL12

## fetal death; hyperhomocysteinemia; pregnancy complications, hematologic; thrombophilia
disease cluster belonging to disease group unknown (Genetic Association Database)
Genes: ACE, AGTR1

## temporomandibular joint pain
disease cluster belonging to disease group other (Genetic Association Database)
Genes: SLC6A4

## complete hearing loss; deafness; vestibular diseases
disease cluster belonging to disease group unknown (Genetic Association Database)
Genes: GJB2

## atherosclerosis; coronary artery disease; hyperhomocysteinemia
disease cluster belonging to disease group cardiovascular (Genetic Association Database)
Genes: MTHFR

## adrenal hyperplasia
Enlargement of the adrenal gland. (Human Phenotype Ontology, HP_0008221)
Genes: CYP21A1P

## alzheimer disease; alzheimer's disease; drug-induced liver injury; liver diseases
disease cluster belonging to disease group neurological (Genetic Association Database)
Genes: IL6

## mental retardation, x-linked; syndrome
disease cluster belonging to disease group developmental (Genetic Association Database)
Genes: FTSJ1

## carcinoma, squamous cell; esophageal neoplasms; lymphatic metastasis; oesophageal neoplasm; squamous cell carcinoma
disease cluster belonging to disease group cancer (Genetic Association Database)
Genes: TNFRSF1B, TP53

## mild familial hypercholesterolemia
disease cluster belonging to disease group other (Genetic Association Database)
Genes: LDLR

## brain infarction; cerebral amyloid angiopathy; dementia; diabetes mellitus; hyperinsulinism
disease cluster belonging to disease group cardiovascular (Genetic Association Database)
Genes: APOE

## insulin; lipids
disease cluster belonging to disease group metabolic (Genetic Association Database)
Genes: APOC3

## glioblastoma; hypersensitivity
disease cluster belonging to disease group cancer (Genetic Association Database)
Genes: IL13, IL4R, PTGS2


Collection: GAD Gene-Disease Associations
